Organism: Homo sapiens
Source: Harmonizome dataset TISSUES Text-mining Tissue Protein Expression Evidence Scores
Set type: tissue
Association: protein-tissue associations from automated text-mining of biomedical literature
Measurement: association by text-mining

Genes (21):
- CORO1A (coronin 1A)
- CD164 (CD164 molecule)
- FOXH1 (forkhead box H1)
- BHLHE41 (basic helix-loop-helix family member e41)
- BHLHE40 (basic helix-loop-helix family member e40)
- RHOA (ras homolog family member A)
- CYP26A1 (cytochrome P450 family 26 subfamily A member 1)
- PITX2 (paired like homeodomain 2)
- CDH5 (cadherin 5)
- PROX1 (prospero homeobox 1)
- ASCL1 (achaete-scute family bHLH transcription factor 1)
- EDNRB (endothelin receptor type B)
- DCT (dopachrome tautomerase)
- EDN3 (endothelin 3)
- MMP8 (matrix metallopeptidase 8)
- RAG1 (recombination activating 1)
- SMAD4 (SMAD family member 4)
- ADCYAP1 (adenylate cyclase activating polypeptide 1)
- VEGFA (vascular endothelial growth factor A)
- GAL (galanin and GMAP prepropeptide)
- KDR (kinase insert domain receptor)

Gene set: common cardinal vein
Either of a pair of large transverse venous sinuses that conduct blood from the cardinal veins to the sinus venosus of the vertebrate embryo. (BRENDA Tissue and Enzyme Source Ontology, BTO_0004388)
